Organism: Homo sapiens
Source: GenCC gene-disease validity submissions

Genes (1):
- BNC2 (basonuclin zinc finger protein 2): moderate (autosomal dominant, Ambry Genetics); strong (autosomal dominant, Labcorp Genetics (formerly Invitae)) PMID:129402 PMID:251054; definitive (autosomal dominant, G2P) PMID:31051115; strong (autosomal dominant, PanelApp Australia) PMID:31051115 PMID:31656805

Disease: lower urinary tract obstruction, congenital
Identifier: MONDO:0032833
